Set: molybdopterin cofactor biosynthetic process
Species: Homo sapiens
Database: Harmonizome dataset GO Biological Process Annotations 2023
Description: The chemical reactions and pathways resulting in the formation of the molybdopterin cofactor (Moco), essential for the catalytic activity of some enzymes, e.g. sulfite oxidase, xanthine dehydrogenase, and aldehyde oxidase. The cofactor consists of a mononuclear molybdenum (Mo-molybdopterin) or tungsten ion (W-molybdopterin) coordinated by one or two molybdopterin ligands. (Gene Ontology, GO_0032324)
Link: http://amigo.geneontology.org/amigo/term/GO_0032324
Set type: biological process
Association: gene-biological process associations from curated gene annotations
Measurement: association by literature curation

Genes (5):
- MOCS2 (molybdenum cofactor synthesis 2)
- MOCS3 (molybdenum cofactor synthesis 3)
- MOCS1 (molybdenum cofactor synthesis 1)
- GPHN (gephyrin)
- MOCOS (molybdenum cofactor sulfurase)
